Flexion limitation of toes
Homo sapiens, Human Phenotype Ontology gene annotations

Limitation of the ability to bend the toes.

Identifier: HP:0008116
Parent terms: is a Abnormality of the foot musculature

Genes with this phenotype in their diseases (1):
- HNRNPDL (heterogeneous nuclear ribonucleoprotein D like): autosomal dominant limb-girdle muscular dystrophy type 1G (OMIM:609115)
